Organism: Arabidopsis thaliana
Source: Gene Ontology annotations
Aspect: biological process
Evidence codes: IBA biological aspect of ancestor; IDA direct assay

Genes annotated directly (1):
- BXL3 (beta-xylosidase 3): acts upstream of or within, IDA PMID:16798843 | involved in, IBA

Genes annotated directly: involved in, IBA (7):
AT1G78060 AT5G10560 BXL1 AT5G09700 XYL4 AT3G19620 BXL2

GO term: arabinan catabolic process
The chemical reactions and pathways resulting in the breakdown of arabinan, a polysaccharide composed of arabinose residues.
Identifier: GO:0031222
Synonyms: arabinan breakdown; arabinan catabolism; arabinan degradation
Parent terms: is a polysaccharide catabolic process; is a arabinan metabolic process
